Organism: Schizosaccharomyces pombe
Source: PomBase single-locus phenotype annotations

Genes whose perturbation gives this phenotype (1):
- pap1 (DNA-binding transcription factor, oxidative stress-responsive Pap1/Caf3): pap1delta (deletion, reporter gene assay) PMID:15135546

Phenotype: decreased protein level during cellular response to mercury ion
A cell phenotype observed in the vegetative growth phase of the life cycle in which the amount of protein measured in a cell during a cellular response to mercury ions is lower than normal. Total protein or a specific protein may be affected.
Identifier: FYPO:0004037
Synonyms: decreased protein level during cellular response to mercury; decreased protein level during cellular response to mercury ion during vegetative growth; reduced protein level during cellular response to mercury ion
Parent terms: is a decreased protein level during vegetative growth
